cellular response to metal ion
Nakaseomyces glabratus CBS 138, Gene Ontology annotations

Any process that results in a change in state or activity of a cell (in terms of movement, secretion, enzyme production, gene expression, etc.) as a result of a metal ion stimulus.

Identifier: GO:0071248
Synonyms: cellular response to metal
Parent terms: is a response to metal ion; is a cellular response to chemical stimulus
Child terms with annotated genes: cellular response to cadmium ion (3); cellular response to calcium ion (2); cellular response to copper ion (3); cellular response to silver ion (3)
Aspect: biological process
Evidence codes: IEA electronic annotation

Genes annotated directly (1):
- LYS7: acts upstream of or within, IEA

Further genes annotated to more specific terms (8):
CAGL0F04741g, CAGL0K05027g, CNA1, GSH2, MT-I, MT-II, MT-IIB, YCF1
